plasmacytoid Dendritic cell, liver
Homo sapiens, Human Reference Atlas ASCT+B tables

Located in: hepatic Lobule
Organ: liver
References: PMID:29313948; https://doi.org/10.1111/imm.12888

Protein markers (1):
- ITGAX (integrin subunit alpha X)
